Disease: NARP syndrome
Species: Rattus norvegicus
Database: Alliance of Genome Resources disease annotations
Description: A mitochondrial metabolism disease characterized by developmental delay, retinitis pigmentosa, dementia, seizures, ataxia, proximal neurogenic muscle weakness, and sensory neuropathy that has material basis in heteroplasmic mutation in the mitochondrial gene MTATP6.
Identifier: DOID:0111273
Synonyms: neurogenic muscle weakness, ataxia, and retinitis pigmentosa; neurogenic muscle weakness-ataxia-retinitis pigmentosa syndrome; neuropathy, ataxia and retinitis pigmentosa; neuropathy, ataxia, retinitis pigmentosa syndrome
Parent terms: is a retinitis pigmentosa; is a mitochondrial myopathy
Evidence codes: IEA electronic annotation

Associated genes (1):
- mt-Atp6 (ATP synthase 6, mitochondrial): implicated via orthology, IEA based on ATP6 (Sce), MT-ATP6 (Hsa)
